# amphisome

Organism: Homo sapiens
Source: Gene Ontology annotations
Aspect: cellular component
Evidence codes: IBA biological aspect of ancestor; IDA direct assay

Intermediate organelles formed during macroautophagy through the fusion between autophagosomes and endosomes.

Genes annotated directly (2):
- LRRK2 (leucine rich repeat kinase 2): located in, IDA PMID:19640926
- SQSTM1 (sequestosome 1): is active in, IBA | located in, IDA PMID:19640926

Further genes annotated to more specific terms (12):
CHMP1A CHMP1B CHMP2A CHMP2B CHMP3 CHMP4A CHMP4B CHMP4BP1 CHMP4C CHMP5 CHMP6 CHMP7

Identifier: GO:0044753
Parent terms: is a autophagosome
Child terms with annotated genes: amphisome membrane (12)
